Gene list: mitochondrial genome maintenance
Species: Homo sapiens
Database: Harmonizome dataset GO Biological Process Annotations 2025
Description: The maintenance of the structure and integrity of the mitochondrial genome; includes replication and segregation of the mitochondrial chromosome. (Gene Ontology, GO_0000002)
Link: http://amigo.geneontology.org/amigo/term/GO:0000002
Set type: biological process
Association: gene-biological process associations from curated gene annotations
Measurement: association by literature curation

Genes (13):
AKT3, LONP1, MED12, MEF2A, MGME1, MPV17, PARP1, SCO2, SLC25A33, SLC25A36, SLC25A4, SSBP1, TOP3A
